# Natural killer cell, Hypothalamus

Organism: Mus musculus
Source: CellMarker 2.0
Tissue: Hypothalamus
Condition: normal

Marker genes (3):
- Klrb1c (killer cell lectin-like receptor subfamily B member 1C): experiment (PMID 35387656)
- Klra8 (killer cell lectin-like receptor, subfamily A, member 8): experiment (PMID 35387656)
- Klra4 (killer cell lectin-like receptor, subfamily A, member 4): experiment (PMID 35387656)

Cell Ontology: CL:0000623
Papers: Single-cell transcriptomics of the ventral posterolateral nucleus-enriched thalamic regions from HSV-9-infected mice reveal a novel microglia/microglia-like transcriptional response. Journal of neuroinflammation 2022 (PMID 35387656)
